# hypoxanthine phosphoribosyltransferase activity

Organism: Candida albicans SC5314
Source: Gene Ontology annotations
Aspect: molecular function
Evidence codes: IBA biological aspect of ancestor

Catalysis of the reaction: IMP + diphosphate = hypoxanthine + 5-phospho-alpha-D-ribose 1-diphosphate.

Genes annotated directly (1):
- HPT1 (hypoxanthine phosphoribosyltransferase): enables, IBA

Identifier: GO:0004422
Parent terms: is a purine phosphoribosyltransferase activity
